prpf6
Danio rerio, FishEnrichr library GO Biological Process 2018

Set type: genes annotated to a Gene Ontology biological process

Genes (53):
- raver1 (ribonucleoprotein, PTB-binding 1)
- cwc22 (CWC22 spliceosome associated protein)
- rbpms2a (RNA binding protein, mRNA processing factor 2a)
- raver2 (ribonucleoprotein, PTB-binding 2)
- eftud2 (elongation factor Tu GTP binding domain containing 2)
- lsm2 (LSM2 homolog, U6 small nuclear RNA and mRNA degradation associated)
- hnrnpm (heterogeneous nuclear ribonucleoprotein M)
- dhx40 (DEAH-box helicase 40)
- xab2 (XPA binding protein 2)
- sf3b1 (splicing factor 3b, subunit 1)
- phf5a (PHD finger protein 5A)
- rbm15b (RNA binding motif protein 15B)
- sf3b6 (splicing factor 3b, subunit 6)
- ncbp2 (nuclear cap binding protein subunit 2)
- srsf3a (serine and arginine rich splicing factor 3a)
- rbmx (RNA binding motif protein X-linked)
- srsf3b (serine and arginine rich splicing factor 3b)
- pspc1 (paraspeckle component 1)
- sf3a2 (splicing factor 3a, subunit 2)
- snrpd1 (small nuclear ribonucleoprotein D1 polypeptide)
- snrnp70 (small nuclear ribonucleoprotein 70 (U1))
- syf2 (SYF2 pre-mRNA-splicing factor)
- sfpq (splicing factor proline/glutamine-rich)
- prpf4 (pre-mRNA splicing tri-snRNP complex factor PRPF4)
- srsf6b (serine and arginine rich splicing factor 6b)
- snrpd3 (small nuclear ribonucleoprotein D3 polypeptide)
- zcrb1 (zinc finger CCHC-type and RNA binding motif 1)
- rbm41 (RNA binding motif protein 41)
- sf3b2 (splicing factor 3b, subunit 2)
- prpf3 (PRP3 pre-mRNA processing factor 3 homolog (yeast))
- ddx20 (DEAD-box helicase 20)
- gemin2 (gem nuclear organelle associated protein 2)
- crnkl1 (crooked neck pre-mRNA splicing factor 1)
- wbp11 (WW domain binding protein 11)
- rbm4.1 (RNA binding motif protein 4.1)
- u2af1 (U2 small nuclear RNA auxiliary factor 1)
- htatsf1 (HIV-1 Tat specific factor 1)
- sart3 (spliceosome associated factor 3, U4/U6 recycling protein)
- prpf40a (PRP40 pre-mRNA processing factor 40 homolog A)
- snrpd2 (small nuclear ribonucleoprotein D2 polypeptide)
- si:ch211-220i18
- hnrnpa3 (heterogeneous nuclear ribonucleoprotein A3)
- sf3a3 (splicing factor 3a, subunit 3)
- sart1 (spliceosome associated factor 1, recruiter of U4/U6.U5 tri-snRNP)
- rbpms2b (RNA binding protein, mRNA processing factor 2b)
- srsf2a (serine and arginine rich splicing factor 2a)
- gemin4 (gem nuclear organelle associated protein 4)
- srsf2b (serine and arginine rich splicing factor 2b)
- spen (spen family transcriptional repressor)
- rnps1 (RNA binding protein S1, serine-rich domain)
- mettl3 (methyltransferase like 3)
- tfip11 (tuftelin interacting protein 11)
- srsf5b (serine and arginine rich splicing factor 5b)
